Organism: Homo sapiens
Source: Enrichr library GO Biological Process 2026
Set type: genes annotated to a Gene Ontology biological process
Resource: http://www.geneontology.org/

Genes (30):
- ABL1 (ABL proto-oncogene 1, non-receptor tyrosine kinase)
- ARL2 (ARF like GTPase 2)
- CAMSAP1 (calmodulin regulated spectrin associated protein 1)
- CAMSAP2 (calmodulin regulated spectrin associated protein family member 2)
- CAMSAP3 (calmodulin regulated spectrin associated protein family member 3)
- CLASP1 (cytoplasmic linker associated protein 1)
- CLASP2 (cytoplasmic linker associated protein 2)
- FKBP4 (FKBP prolyl isomerase 4)
- GAS2L1 (growth arrest specific 2 like 1)
- GAS2L2 (growth arrest specific 2 like 2)
- GBA2 (glucosylceramidase beta 2)
- KIF21A (kinesin family member 21A)
- MAP1A (microtubule associated protein 1A)
- MAP1B (microtubule associated protein 1B)
- MAP1S (microtubule associated protein 1S)
- MAP2 (microtubule associated protein 2)
- MAPRE1 (microtubule associated protein RP/EB family member 1)
- MAPRE2 (microtubule associated protein RP/EB family member 2)
- MAPRE3 (microtubule associated protein RP/EB family member 3)
- MAPT (microtubule associated protein tau)
- PPP2CA (protein phosphatase 2 catalytic subunit alpha)
- PRUNE1 (prune exopolyphosphatase 1)
- SKA1 (spindle and kinetochore associated complex subunit 1)
- SKA2 (spindle and kinetochore associated complex subunit 2)
- SKA3 (spindle and kinetochore associated complex subunit 3)
- STMN1 (stathmin 1)
- STMN2 (stathmin 2)
- STMN3 (stathmin 3)
- STMN4 (stathmin 4)
- STMND1 (stathmin domain containing 1)

Gene set: Regulation of Microtubule Polymerization or Depolymerization (GO:0031110)
